Organism: Homo sapiens
Source: Rat Genome Database disease ontology annotations
Evidence codes: IEP expression pattern

Genes annotated directly (3):
- GSTM1 (glutathione S-transferase mu 1): IEP PMID:27613512
- GSTT1 (glutathione S-transferase theta 1): IEP PMID:27613512
- GSTK1 (glutathione S-transferase kappa 1): IEP PMID:27613512

Disease: plaque psoriasis
This is is the most common presentation of psoriasis. It presents as small to large, well demarcated, red, scaly and thickened areas of skin. It most likely to affect elbows, knees, and lower back but may arise on any part of the body.
Identifier: DOID:9000231
Synonyms: psoriasis vulgaris
Parent terms: is a psoriasis
